Organism: Homo sapiens
Source: Harmonizome dataset GO Biological Process Annotations 2025
Set type: biological process
Association: gene-biological process associations from curated gene annotations
Measurement: association by literature curation

Genes (10):
- AXL (AXL receptor tyrosine kinase)
- FCAR (Fc alpha receptor)
- GAS6 (growth arrest specific 6)
- GATA3 (GATA binding protein 3)
- IFNAR1 (interferon alpha and beta receptor subunit 1)
- OAS1 (2'-5'-oligoadenylate synthetase 1)
- PDE12 (phosphodiesterase 12)
- PYHIN1 (pyrin and HIN domain family member 1)
- RO60 (Ro60, Y RNA binding protein)
- TPR (translocated promoter region, nuclear basket protein)

Gene list: cellular response to interferon-alpha
Any process that results in a change in state or activity of a cell (in terms of movement, secretion, enzyme production, gene expression, etc.) as a result of an interferon-alpha stimulus. Interferon-alpha is a type I interferon. (Gene Ontology, GO_0035457)
Link: http://amigo.geneontology.org/amigo/term/GO:0035457
